PRDM2 (PR/SET domain 2)
Homo sapiens, ChEA3 tissue library, cervix

Content: genes co-expressed with the factor in samples of this tissue

Co-expressed genes (300):
ZNF43, GASK1B, NRP1, LARGE1, SLC8A1, ROCK1, NFASC, ZHX2, GNG2, FRMD4A, IDS, MAGI2, ZNF536, PLD5, XYLT1, SIRPA, ZNF813, ZNF701, CTTNBP2NL, ARMCX4, ARSD, CDC42EP3, ITGA8, CAPN5, ARHGAP20,
APOBEC3F, FOXN3, ADAMTS7P4, TNFRSF14, HTR2A, NHSL2, SERINC5, AKT3, LGALS8, GAS6, RFTN1, MAP9, PIK3R1, ITGAL, WASHC2C, STARD13, SEMA5A, MEF2C, ZNF22, JCAD, CUBN, TAC4, CCDC146, ZNF649, WDR7,
MED4, ZNF516, HSD17B13, PGM5, NIN, C7, VCAN, TMEM132B, DAAM2, FABP5, ARAP2, HDX, IFNAR2, IRAG1, BAZ2B, SFRP4, PDE4DIP, ZNF91, PAQR7, LRRC32, MPEG1, C21orf91, FRRS1L, CREB1, RORB,
MOCS1, KCNMA1, RP11-255H23.2, TMEM98, ZNF626, L3MBTL3, ARHGEF25, UBE2Q2, FRY, LARP7, SMAD9, ABLIM3, ADGRL3, ANXA4, ZNF773, MOSMO, PIP4P2, LAT, AC093642.5, LILRB5, FAM184A, ICA1, IRAK3, CGNL1, ZNF254,
PLEKHO1, LAMA2, HDAC9, APCDD1, APBA1, ITSN2, SOX5, CYP2U1, NSFL1C, SLC9A9, PEG3, MAN1C1, MOB1A, DIP2C, TSPAN11, PLTP, ERICH2, STARD5, ZNF528, DCHS1, RAMP2, P2RX7, GASK1A, CHFR, BACH2,
SNAP23, BAALC, KALRN, NCK2, TMEM144, CYLD, MICAL2, DPY19L4, PTPRD, CPQ, SMO, TMEM200B, GPRASP3, TAFA5, RP3-403A15.5, TUBA1A, TPST2, SASH3, KLF17P2, TECPR2, CACNA1C, FLNC, GAS7, RP11-15H20.8, SYNJ2BP-COX16,
ENTPD3, PPP1R3B, ZNF876P, SCN2A, CH17-472G23.4, NCKAP1L, SRARP, P2RY1, FSIP1, SPOPL, FAM110A, MT1X, MRGPRF, STON1-GTF2A1L, TMEM26, SALL2, ZNF569, SNX18, SMIM14, ZNF718, ZKSCAN7, QTMAN, EHBP1, ZNF32, GPR137B,
ACAN, TNRC6C, AMY1B, DSE, SCN3A, ZNF404, STX7, ZNF93, HYDIN, TIE1, PODN, EPHB6, SLIT3, TMEM200C, SPARCL1, PDGFRB, ADIPOQ, PARM1, TRO, TMF1, NRP2, RP11-611L7.2, RRN3P2, LASP1NB, GJA9,
WASHC2A, IL17RA, ARHGAP31, RASGRF2, RP11-566K19.5, PPFIA2, RNF2, TF, FREM1, CCDC162P, MUC12, ZNF468, SHC3, VASH1, MRPS6, TIAM2, SMIM26, MORC3, NXPH3, PABPC5, ELMO2, MT1M, USP6NL, DPT, RP11-52B19.10,
NBPF3, MBL1P, KCP, SYT9, PIWIL4, ELN, MALL, ZNF736, CCDC80, KDR, PGR, DNAAF4, RNF185, THSD7A, PLXNA4, PLA2R1, SLC25A30, MAF, AKTIP, SPECC1L-ADORA2A, MTURN, ZNF256, NCAM1, C1orf21, RCAN3,
ARMH4, FNIP2, LDB2, TSGA13, GOLGA8VP, DISC1, ZNF702P, CTNNBIP1, SUGT1, MMP16, RGL1, DNAJB14, TRHDE, HOATZ, PRPF18, RUNX1T1, PLEKHM3, ABI3BP, DIP2C-AS1, GPRASP1, LARP6, TSLP, ZFP90, MYLK, FAM228A,
CDH6, MBNL1, TRAC, TBC1D2B, NXF4, ANKRD35, SMAD1, PRLR, RP11-815J4.6, HOXA9, KCNJ8, CARINH, CHMP4A, HOXB2, TRPV2, RSU1, MISFA, ANO1, PIK3R6, STK4, LINC00674, STK17B, INCA1, CARD11, TMEM256-PLSCR3
